# regulation of mRNA metabolic process (GO:1903311)

Organism: Drosophila melanogaster
Source: FlyEnrichr library GO Biological Process 2018
Set type: genes annotated to a Gene Ontology biological process

Genes (9):
- CG8565 (uncharacterized protein)
- CG9915 (uncharacterized protein)
- fne (found in neurons)
- mle (maleless)
- Saf-B (Scaffold attachment factor B)
- Spt6 (Spt6)
- SRPK (SR Protein Kinase)
- Srpk79D (Serine-arginine protein kinase at 79D)
- swm (second mitotic wave missing)
